Set: PMC9338292-41467 2022 32098 MOESM5 ESM.xlsx-3-hour KL Up-Supplementary Data2 Genes Differentially Expressed With 3-Hour KL Treatment
Species: Homo sapiens
Database: Enrichr library Rummagene signatures
Study: PMC9338292
Set type: gene sets mined from supplementary tables of open-access papers
Resource: https://rummagene.com/

Labelled up (157):
PMAIP1 DUSP1 PIGA RND3 ZFP36 JUNB INSIG1 NOCT H1-2 STC2 PPP1R15A ZNF483 MXD1 BTG2 ABL2 NR1D1 CEBPB KLF6 IL24 CXCL1 KLHL24 PTGS2 ETS2 NFKBIA ERRFI1
IRF1 EFNA1 FZD10 FOSB JUND JUN MT2A MNT CXCL2 ELF3 GADD45B OTUD1 SLC2A14 NDRG1 VEGFA GABARAPL1 TRIB1 PRDM1 GABARAPL3 BMP2 PIM1 RSRP1 RGS16 CEBPD UBC
MAFF IL1B CLDN1 NEDD9 CCL20 HERPUD1 IL1A IRF6 DDIT3 DUSP8 DUSP5 BBC3 CLU RORA CLDN4 MAFG PLK3 ZBTB43 OVOL1 FOS BTG1 MCL1 KRT33A SOCS3 RRAD
GADD45A NR4A1 DUSP10 PHLDA1 SESN2 NCOA7 ATF3 KCTD11 IL23A CD55 EPHA2 NR4A2 IGFBP3 IL36G CXCL5 LURAP1L MT1X ZBTB2 IL1RN MAP3K8 PIM3 KLF9 IL20 BAMBI CXCL3
H2AC8 SLC2A3 PFKFB3 INHBA HCAR2 NFKBIZ ASNS MAFB ZFP36L1 NFIL3 PARD6B ADM RASSF9 EDN1 CITED2 PELI1 FOSL2 RELT HBEGF SQSTM1 DENND2C CLK1 CXCL6 PNRC1 ADAMTS1
DNAJB9 DDIT4 SLC30A1 TNFAIP3 BHLHE40 ANKRD37 RASGEF1B H2AC4 HCAR3 CDKN1A CREBRF EGR1 ZNF750 OSER1 LRAT RNF227 PLAUR SERPINB2 SLC25A25 HMOX1 PIK3IP1 CSF2 PER1 FOSL1 NUAK2
CSRNP1 ARL5B HS3ST1 TSC22D3 HES1 ZC3H12A CHAC1
